Organism: Mus musculus
Source: Gene Ontology annotations
Aspect: biological process
Evidence codes: ISO sequence orthology

Genes annotated directly (2):
- Pdxp (pyridoxal (pyridoxine, vitamin B6) phosphatase): acts upstream of or within, ISO PMID:19000834
- Hsp90b1 (heat shock protein 90, beta (Grp94), member 1): acts upstream of or within, ISO PMID:19000834

GO term: actin rod assembly
The assembly of actin rods, a cellular structure consisting of parallel, hexagonally arranged actin tubules.
Identifier: GO:0031247
Parent terms: is a actin filament bundle assembly
